GO term: proton-transporting V-type ATPase complex
Species: Caenorhabditis elegans
Database: Gene Ontology annotations
Description: A proton-transporting two-sector ATPase complex that couples ATP hydrolysis to the transport of protons across a concentration gradient. The resulting transmembrane electrochemical potential of H+ is used to drive a variety of (i) secondary active transport systems via H+-dependent symporters and antiporters and (ii) channel-mediated transport systems. The complex comprises a membrane sector (V0) that carries out proton transport and a cytoplasmic compartment sector (V1) that catalyzes ATP hydrolysis. V-type ATPases are found in the membranes of organelles such as vacuoles, endosomes, and lysosomes, and in the plasma membrane.
Identifier: GO:0033176
Synonyms: hydrogen-translocating V-type ATPase complex
Parent terms: is a proton-transporting two-sector ATPase complex; is a cation-transporting ATPase complex; is a ATPase complex
Child terms with annotated genes: vacuolar proton-transporting V-type ATPase complex (17); proton-transporting V-type ATPase, V0 domain (10); proton-transporting V-type ATPase, V1 domain (9); plasma membrane proton-transporting V-type ATPase complex (1)
Aspect: cellular component
Evidence codes: IBA biological aspect of ancestor; ISS sequence or structural similarity

Genes annotated directly (2):
- vha-14 (V-type proton ATPase subunit D): part of, ISS; IBA
- vha-19 (V-type proton ATPase subunit S1): part of, IBA

Further genes annotated to more specific terms (20):
vha-13, C46G7.1, vha-2, vha-1, vha-5, vha-12, unc-32, vha-17, vha-6, vha-9, vha-11, vha-16, vha-7, vha-8, vha-15, F02E9.1, vha-18, vha-10, spe-5, F49C12.12
